# hsa-miR-4452

Organism: Homo sapiens
Source: Harmonizome dataset TargetScan Predicted Nonconserved microRNA Targets
Set type: microRNA
Association: target gene-microRNA associations predicted using nonconserved miRNA seed sequences
Measurement: association by computational motif search

Genes (526):
RBM46, PRB4, CHST10, DDX46, ADGRG5, HIBADH, ZRANB3, TRABD2B, FSIP1, PIGG, MFSD6, QPCT, CD46, PLS1, CALCRL, POFUT1, ZNF214, SLC9B1, GUCY1A1, QNG1, PCP4, ZCCHC10, CDC23, FBXO47, MAP4K5,
BEND7, GRAMD1C, ZNF233, PPAT, C5orf63, SFTA2, PLIN2, TRPS1, TNFAIP2, IFT81, SLC30A4, SNX19, ZNF596, USP45, MTCP1, TOGARAM1, DIRAS3, C1orf174, CCDC89, SKA3, ARLN, DDX24, H2AZ2, MANEA, MYOF,
ZNF382, HAL, RASSF10, KIF21A, BAG4, PRG4, ACOX1, HNRNPD, FASTKD3, CBLN4, YWHAH, DLEU7, SYCP2, GALR1, NTRK2, LRRC66, RALYL, SCD5, MYEF2, CCDC39, SEC24B, RSPH3, CPED1, DDX43, SLC10A7,
ARHGEF33, GDF11, MCM3, ECI2, NHLRC1, AGBL2, ATAD2, SLC19A4P, NAT2, ZNF70, LPAR1, RIOX2, HAS3, ZFP69, TBK1, GKN1, TMPRSS11A, C5orf24, ELF1, VNN2, PLIN1, ABCD2, HSD17B12, RAB28, CALB1,
CLDN16, CCDC15, CTTN, FLT1, CLCN5, PCDH20, KBTBD8, TDP2, TARDBP, SLC39A6, SERPINA9, VSIG1, CNTLN, RNF7, PPTC7, GPR107, GIMAP8, UBE2F, C11orf87, ZKSCAN3, UBE2A, PABPC4, ZFY, PSMA8, USH2A,
CIAO1, GRIP1, HNF4A, TOR3A, TUSC3, ZNF28, PIGS, USP32, GFOD1, TMEM25, MSANTD3, IFT57, ISCA1, MALT1, RIN2, BEX4, ARHGAP12, ZNF684, COL14A1, SLC35F2, EEA1, DORIP1, CHEK1, ZNF532, HECTD3,
CREBRF, TMEM47, PKHD1L1, UBA5, LYSET, DENND1B, BCL2L15, ZNF638, ARRDC2, NUDT15, DCN, ATF6, ZNF91, NLGN4Y, BNIP3L, FAM241A, NPY2R, OIP5, KRTAP2-3, TATDN3, RGS20, ZNF479, PLXDC1, BNC1, VPS54,
DUSP10, DCUN1D2, TIPRL, MMP28, MSL1, PDE8A, VASH2, STX17, LRRTM4, WDR33, THEMIS, CDC7, TARS3, F9, WDR35, SPHKAP, GTF2A1L, CRLF3, FANCI, GIN1, ZNF396, CLIP4, HRNR, ZNF514, SH2D4A,
ZNF367, SLC35A5, ZNF254, FLJ45513, USP25, CBLB, TTC23, CYP2C18, SMAP1, ZNF813, NDUFAF4, PDLIM3, SMAD1, NEK6, ITGA2, STON1-GTF2A1L, TM4SF18, TTC38, RPS6KA5, TBC1D32, GALNT13, RASA1, KLHL32, BCO2, TMEM106A,
CEP128, PMPCB, ST6GALNAC2, GORAB, DMRT1, IL18R1, NHLH2, ZNF182, ECSIT, KCTD16, ZNF526, VSX1, PLEKHA3, NACA, SLC25A20, FXR1, ZNF558, NOM1, EXOC5, ZNF732, TAF9, TNF, IL6ST, ERBIN, ISL1,
ZNF140, ACKR4, SF3A1, CHM, TRPM3, TMX3, TAF2, MBD1, LAIR1, RPL31, SMIM12, PIP4P2, DNAJC24, HHLA1, ARSB, TXNDC17, PLEKHH2, ZNF711, LNX1, PANK2, INVS, ANAPC7, RIMS2, OSGEPL1, MTRNR2L5,
ARID1B, UPRT, RBM39, KRABD4, IRS1, DISC1, STX18, ZDHHC13, TCF3, ARL13B, ADGRE3, NRIP1, ZNF407, ZNF347, CPD, ZNF529, NPR3, LCORL, SON, LRIF1, MMP20, NXPH1, EMSY, MAMDC2, ANKUB1,
MFAP5, UCP3, ZNF121, TP53BP2, EXOC6, ALPK1, CARD8, PAQR5, NSG1, CRIPT, ATP11AUN, ZFP14, NCOA3, COL17A1, NEFL, ZNF337, TAF5L, PLCXD3, CSNK2A1, ZNF175, SERTM1, CILK1, ETNK1, CD59, ZNF287,
BRIX1, PGPEP1, GOPC, CCDC93, HIBCH, SLC47A1, ZNF257, MLANA, RBBP6, TBC1D9, PPIC, PPP1CC, TEDDM1, ZNF845, RCAN1, PPM1A, ZCCHC7, SPDYE1, SPDYE6, CAPRIN1, MCUR1, CRIPAK, RFTN2, STRBP, ERAP1,
PRKRA, ZFP64, BDH2, OLR1, DLX5, DCTN5, TBC1D12, PPHLN1, COPS2, TTN, AADAT, ADAMDEC1, ZSCAN12, ATL2, KIF14, PPP3CA, RAD1, SGMS2, C4orf33, SIKE1, FARSB, FANCD2, CHIC1, ZNF493, ZNF781,
ZNF761, TRAM1L1, CNOT6L, ZNF568, SLAMF7, UBQLN1, PALS1, MAP3K8, ASXL2, SETD3, MYT1, TLE4, IL20RB, ZNF117, TM4SF4, GYPA, EMB, RACGAP1, DIP2A, HNRNPA3, CFAP20DC, ALG3, ST6GALNAC3, UTP15, TENT5A,
GRHL1, DNTT, GEM, ITSN2, PIGR, ODR4, ZNF610, TIFA, NHS, MYO5B, SRD5A1, LNX2, ZNF578, LNPK, AGPAT3, CDAN1, MPHOSPH8, KLF4, MSL2, KIAA0586, USP14, GSAP, CREBBP, PUS3, PNPLA8,
AHCYL2, CBLL1, ANKRD20A3P, TMEM33, PTPN14, NRN1, LYRM7, IYD, MYL1, ZNF208, SNTB1, RLBP1, C1orf141, CAAP1, TGFBR1, NQO1, SH3GL3, CA12, WRNIP1, FOCAD, TMEM87B, PLCH1, ZSWIM5, PPP6R3, ZNF816,
SEMA6A, CCPG1, LOC389831, ZDHHC2, HP1BP3, PDE4C, SMC1B, TRIM10, CCDC47, SRP19, RNF111, CUTC, PASK, PLEKHA5, YAP1, MYO5C, HSPH1, GOLGA3, ZNF273, PTPN22, SFRP1, HNRNPH3, PRR5-ARHGAP8, MIS18BP1, ZNF25,
FHAD1, CEP135, AKR1D1, MMUT, ZNF706, SLC40A1, ADORA3, ARHGAP8, TERF2, CBR4, MSMO1, N4BP2L2, BBS10, RNF145, ENTR1, FKBP5, PDX1, MED14, AP4S1, MAGEA8, CERT1, TFDP1, AXDND1, ZNF776, ADAM7,
LRP11, CSPP1, OR4N4, BAG1, ZNF266, TRIM44, FAM169A, ZBTB21, PAXBP1, ZNF695, SPDYE5, HCFC2, TIMM8B, NEMP1, THBS3, CCDC9, TXLNG, E2F3, RIT1, COXFA4, ZNF229, DYNLT1, UBE2N, ZNF676, GNG7,
ADH5

Link: http://www.targetscan.org/cgi-bin/targetscan/vert_70/targetscan.cgi?mirg=hsa-miR-4452
